Transcription factor: ZNF141 (zinc finger protein 141)
Species: Homo sapiens
Database: ChEA3 tissue library, cervix
Content: genes co-expressed with the factor in samples of this tissue

Co-expressed genes (300):
SNAPC1, ZNF969P, ZNF737, IPO5P1, ZNF470, ZNF91, HDAC9, ZNF829, IKZF3, SLC8A1, DDX25, ZNF595, ZNF329, ANXA4, PLD5, RAB21, FAR2, ZNF724, SCIMP, ZNF583, ZNF345, PGCKA1, RHBDL2, ZNF600, ZNF761,
DLEC1, SNX16, CFAP91, ZNF43, RSU1P2, INIP, AC005154.7, ZNF875, ZNF528, ZNF765, RP11-586D19.1, IQANK1, ZNF716, BEND7, ADRA1A, ZSCAN5A, ZFP30, AC007040.11, PDCD6IPP2, SLC60A1, MYB, ZNF321P, C2orf92, FABP5, SLC25A34,
CFAP251, ZNF28, AKT3, INSYN1, SYP, PRKAG2, ZNF383, SPN, ERCC4, POLD4, SIRPB2, CCNYL1, RASSF6, ZNF677, ZNF257, ITIH5, ZNF649, PPM1K, ZDHHC20, GABRG3, FAM177A1, SENP7, ZNF793, QTMAN, ZNF208,
NWD1, CHFR, FER1L5, ZFP82, WDR17, GTF2IP12, TCF23, LRRC57, FTLP10, MT1X, ICA1, ZNF264, SIGLEC10, KCNE3, ADCY1, FAM153A, TNFSF14, C6orf141, ZNF846, SPPL2A, TMEM144, PKNOX1, LRRD1, ZNF813, FREM2,
CNN1, CFAP107, PLEKHO1, DAND5, ZNF415, INTS6L, B3GALT1, LAT, PTAFR, TTPAL, GPR63, SAMD5, POPDC1, SERPINA15P, UBXN2A, ABTB3, ZNF701, IGLV3-24, RCSD1, RPH3AL, PRSS3P3, RBMY2BP, OR2A25, RPLP0P2, MRPS31P5,
TMEM106A, ZNF429, FAM166AP2, ZNF726, ZNF418, NLRP2, BMS1P17, RP11-568K15.1, RPSAP35, CTD-3088G3.8, TRAPPC4, OR5B10P, CCDC192, COX16, ROCK1, SYNJ2BP-COX16, IRAK3, OR7E25P, LGALS8, MACC1, ZNF468, AC111200.2, ZNF790, RP11-142C4.5, TSPAN10,
RP11-10F11.2, ZNF626, SORL1, RP11-313J2.1, ZNF432, ZNF461, TCEAL3, RP11-52B19.10, ZNF843, ZNF439, SMIM26, MALRD1, FAM221A, GALNT16, CR1, MDS2, GBGT1, NSUN3, XXBAC-BCX105G6.12, ZNF71, RSPH3, LYPD5, ZNF83, NSG1, FRRS1L,
ADGRF1, FGD5, PTPN2, ARAP2, VSIG1, MORC3, ZNF702P, STARD10, C12orf60, RP11-229P13.2, FAM161B, C3orf38, RP11-58E21.1, CIART, LINC00674, LSP1P3, OR5AC4P, OR5AK2, RP11-748L13.7, SIGLEC20P, TRAV28, USP9YP14, STEAP2, SCN7A, IGLC6,
OR10Q2P, OR14K1, C8orf34, TRGVA, PKD2L2, SLC28A2, OR5AN2P, GEMIN6, ENTPD3, RPL21P109, ZIM3, RP4-710L4.2, KCNG4, HYLS1, PCDHA9, CRCP, NMNAT1, ZNF385C, RP11-483K5.2, ELN, GSTT4, RAB3D, P2RX7, AFF3, CHMP4A,
RP11-212D3.2, PRDM2, SRSF12, AC024592.12, NUDT7, SEC22A, IFT57, ZNF430, DOCK8-AS1, RPL23AP87, DMC1, ACSM3, OR5H7P, OCLN, FRG1HP, GUSBP5, CCBE1, SPATA19, TIAM1, AC004953.1, OTUD6A, DFFB, SLC13A3, ZNF568, APOBEC3G,
ZNF736, AF213884.1, ZNF525, CCDC200, TMEM130, ZNF20, TRIM69, TBC1D27P, ALDH1L1, LIMS1, CTB-134H23.3, ZNF611, MED28P8, UHRF2P1, GTPBP10, ZNF22, ADCY2, RP11-502F1.2, PREX2, KCNA7, ZNF440, HTR1A, DNAI4, CTSH, RP11-274B21.12,
CORO2A, FBXO27, NEUROD6, UTP11, PAIP2, LETM2, TRAV8-5, SLC6A11, SLC11A1, ZC3H12D, TTC5, SLC19A3, CTC-352P4.1, OR5BC1P, RP11-815I9.3, DENND2C, SLC34A2, CCL16, MKNK1, PRSS3P2, DPPA3P3, CPAMD8, BCAS1, MYOZ3, XKR4
